Cell type: airway submucosal gland duct multiciliated cell, main bronchus
Species: Homo sapiens
Database: Human Reference Atlas ASCT+B tables
Located in: bronchial submucosal gland ciliated duct
Organ: main bronchus

Gene markers (8):
- CDH1 (cadherin 1)
- DYNLRB2 (dynein light chain roadblock-type 2)
- ELF3 (E74 like ETS transcription factor 3)
- EPCAM (epithelial cell adhesion molecule)
- FOXJ1 (forkhead box J1)
- FXYD3 (FXYD domain containing ion transport regulator 3)
- RSPH1 (radial spoke head component 1)
- TSPAN1 (tetraspanin 1)

Protein markers (3):
CDH1, FOXJ1, TUBA1A
